# falls

Organism: Homo sapiens
Source: Harmonizome dataset GeneRIF Biological Term Annotations
Set type: biological term
Association: gene-biological term associations from literature-supported statements describing functions of genes
Measurement: association by literature curation

Genes (9):
VDR, DSPP, APOE, ITLN1, ABCB1, AMH, ADIPOQ, CYP2D6, CYP3A5
